Anterior cingulate area, ventral part, layer 1
Mus musculus, Enrichr library Allen Brain Atlas

Set type: genes expressed above or below the brain average in a brain structure
Resource: http://www.brain-map.org/

Up-regulated or higher (301):
Ss18, Nhp2, Nhlrc3, Gpat4, Msl3, Wee1, Shc4, Bak1, Dnajb14, Cdk10, Rapgef5, Wdr45, Tctn2, Heg1, Ube2d3, Nos3, Usp15, Tmem196, Skic8, ZNF565, Dedd, Noto, Usp28, S100a3, Zmym2,
Rbm45, Myl9, Arl14, C17ORF80, Il1a, Spock1, Neurog2, Osbpl3, Yipf1, Mzf1, Afap1l1, Ppp1r3d, Otos, Wipf2, Ubap2, Mtf2, Rgs9bp, Kat14, Usp37, Kcnh7, Pank4, Lyz1, Figla, Lep, Gtpbp6,
Dennd1a, Ptger3, Fosb, Bpifb4, Vps4b, Tbpl2, Angptl3, Asnsd1, Gabpa, Slc38a5, Polr1d, Atl1, Cd109, Npnt, CYP2C9, Pheta2, Csn2, Slc11a1, Cnot8, Hey1, Hipk3, Grm2, Secisbp2, Trib1, Tpd52,
Usf2, Or4e2, Gfra2, Mfsd1, C9ORF131, Tmem232, Fabp3, Brd1, Eif2s2, Tnfrsf13c, Gnl1, Cdh5, Kbtbd12, Dhx16, Spg7, Prdm1, Gpat3, Mmrn1, Ptpn14, Ripk2, Alpk1, Specc1l, Slc7a7, Rorc, Ddx50,
Dapp1, B3galt1, Sun1, Nr1h4, Ankrd39, H2ac15, Lama4, R3hdml, Derl2, Slc3a2, Smyd3, C19ORF53, Shc1, KIAA2026, Galt, Smyd1, Plac8, ZNF502, Gpr33, Gpr19, Dok7, Cdk2ap2, Cenpk, Daxx, Marchf3,
Mtmr12, Psme4, Armc2, Cxxc4, Rnf114, Ndst3, Hspbp1, Efna4, Psmb6, P2rx1, Gata1, Aldh1a3, S100a6, Cd36, Pim3, Prdm6, Ltbp1, Ptprk, KIF4A, Teddm1a, Gjd4, Gabrr1, C17ORF96, Hip1r, Zfp639,
Ddx3y, Xkr6, Zfp365, Grtp1, Sulf2, Urm1, Oxa1l, Ppcdc, Ifrd1, Lrrk1, Ube2e3, Tdrd6, Tdrd7, Il6, Aatf, Slc25a29, Serinc4, TAS2R10, Zbtb1, Grm3, Decr2, Rimbp2, Higd1c, Naa15, Nectin3,
Yy1, Abhd8, Plpp7, Arid5a, Nasp, Acmsd, Hephl1, Pygm, Dusp7, Pir, Xbp1, Apbb1, Spred1, KIAA1244, Nlrc3, Agmo, Pnpla5, Pde4b, Phf5a, Gstm1, Ccdc27, Asb1, Epor, Ankrd1, Dnase1,
Rab20, Klhl18, Fgfbp1, Adra1d, Csrnp3, Rad18, Chd1, Btn2a2, Wipi2, Creg2, Dis3l2, Susd2, Grk5, Scgb3a1, Adipoq, Loxl4, Crebbp, Zfand3, Nr2c2, Nceh1, Mrps34, Midn, Gnl2, Rnase9, Serpinf2,
Zmynd15, Gspt2, Hs1bp3, Fgf4, Ing2, Cntn3, Ube2o, Lrtm1, Ncbp2, Atg9b, Zfp341, Psmb4, Calhm5, Sirpb1a, Aicda, Pabir2, Ralgapb, Tes, Gbx1, Chsy3, Fst, Reg4, Arhgap1, Ccdc125, Kif21b,
Lactb2, Ppwd1, Psmd11, Mtmr6, Nudt18, Cspp1, Tfam, Ptchd1, Tmem64, Dusp6, Armc1, Sqle, Arl16, Zpbp, Cd72, Mcoln1, Ddit3, Tmem74, Sh2d6, Capn5, Cuedc1, Cog3, Ubtd2, Gcat, Klf4,
Spire1, Nlgn1, Zbtb7b, Wnk2, Iqce, C1d, ZNF778, Aifm3, Ube2d1, Rfx1, Ly6d, Kiss1r, Ints8, Wdr83, Lsm12, Mmp17, Nfkb2, Tfr2, Ttll10, Nxph2, Klhl34, C4ORF46, Crkl, Copz1, Ogfod2,
Il10

Down-regulated or lower (300):
Oprm1, Serpina5, Sncg, Micos10, Scara5, Rem1, Foxj3, Inpp4b, Tmc5, Lrrc52, Kcna7, Pskh1, Fgb, Aif1l, Cpa1, Mettl6, Lig1, Spon2, Abca1, Bambi, Trim68, Gngt2, Pcolce2, Tmem37, Hbp1,
Ap4b1, Fgd5, Card9, Carns1, Zfp92, Tmem61, Tmc3, Kifc1, Rere, Nox3, C10ORF76, Csk, Rreb1, Isl1, Fbxl4, C1ORF116, Cdh23, Igf2bp2, Med31, Hyal2, Hspa13, Ttll12, Drd5, Clcnka, Dmc1,
Fbln1, Jaml, Bid, Twf1, Htr6, Dcdc2a, Commd5, Pik3r4, Sox21, Rassf9, Mybph, Sash3, Tas2r139, Spink5, Tnnt3, Ptk6, Ppox, Mrpl39, Rfx7, Plk1, Greb1, Nlrx1, Trh, Fgl2, Slc4a2,
Spry1, Lama1, Tapbp, Lypd6b, Dnm3, Gsto1, Etv3, Trim55, Zfp750, C6ORF211, Aaas, Rps13, Zfp202, Smarcal1, Tmem43, Krt13, Pdzk1ip1, Irgm1, Nif3l1, Ublcp1, Galr1, Ndufa2, Eps15l1, Atp4a, Tll1,
Wdr62, Sema3f, Fetub, Rxfp4, Ccpg1, Cacng5, Nxph4, C1ORF100, Slc29a1, Tekt1, Prkcsh, Phospho2, Crot, Ssbp1, Rab30, Tpk1, Capn9, Fhad1, Peli3, Tbrg4, Nkpd1, Hsd3b2, Nutf2, Chdh, Dis3l,
Cdc25a, Gmip, Prune2, Peg10, Kank4, Dsp, Nts, Stk38l, Orc3, Znhit6, Adamtsl4, Rpl35a, ZNF449, Txnl4a, Wdr18, Zfp638, Naga, Ccna2, Cimap1d, Acads, Kctd18, Etfrf1, Aga, Ca14, Cdkn2d,
Gckr, Cpvl, Pglyrp2, Oaz2, Map7d3, Cftr, Tcf21, Lox, Sftpd, Dmrt3, Relb, Cdhr1, Ltbp3, Esco2, Gpx1, Fshb, Ghsr, Slfnl1, Tacr3, Ppcs, Icos, P2ry2, Skap1, LOC100652824, C14ORF37,
Cachd1, Ttc21b, C8ORF82, C6ORF118, Rarres2, Nr1h3, Cabp4, Ms4a5, Ifng, Stard9, Slc6a11, Lgals8, Gal3st4, Npffr2, Hoxc11, C3, Myo1g, Slc16a14, Dnlz, Adgrg2, Mtus1, C16ORF74, C1qtnf6, Slc7a6os, Arhgap22,
Slc45a3, Ccdc82, Ndst4, Eaf1, Spire2, Dppa5a, Tyw1, Ubp1, Trim26, Dse, Mpi, Phf10, Cnpy1, Sebox, Ralgps2, Tpbg, H1f2, Epha8, Pappa, Dbi, Shkbp1, Prrg4, Topbp1, Wdr31, Pctp,
Ccdc137, Fam199x, Ube2f, Atp2a3, Cdh22, Dele1, Slitrk6, Fkbp14, Pla2g4d, Pdcd11, Igf2bp3, Gdpd2, Haus8, Bphl, Arhgap24, ZNF35, Ggnbp2, Rhbdf2, C10ORF10, Lgals4, Pnpla3, Cldn10, Sall1, Crebl2, Brs3,
Spint4, Psmd10, Timm50, ZNF174, Ankrd9, Mucl3, Mettl21a, Ciao1, Hsdl1, Hc, Tfap2b, Bhmt2, Ube2r2, Sar1b, Rbms3, Arl6ip6, Disp2, Galk1, Wnt4, Snupn, Rpl37, Art4, Mrps12, Myh14, Pcp2,
Tln2, HIST1H2BI, Nrsn2, Pms1, Pou2af1, Slc9a7, Cndp2, Alkbh5, Stat5b, C11ORF63, Ccdc157, Krt15, Tmem125, Romo1, Cdc45, Tmem150b, CYP4A22, Eaf2, Cd226, Rfk, Cd8b1, Paox, Immp2l, Pkp1, C11ORF53
